Organism: Homo sapiens
Source: ChEA3 tissue library, innate immunity
Content: genes co-expressed with the factor in samples of this tissue

Co-expressed genes (300):
AQP7P5, CIB3, OSR1, SFTPD, KLHL32, IL22RA2, LY6D, APOA2, RPL23AP35, S100A2, ACY3, FSCN3, AC005363.9, GLP1R, KLRB1, RP11-452N17.1, HLA-DPB2, CR848007.5, BOLA3P1, AC007906.1, FAM180B, SYNPO2L, RPL10, GABRE, RP11-691N7.6,
DLEC1, DCAKD, NR2E1, SFN, CCN5, PRDM16, THAP12P9, RP11-574E24.3, LGALS2, C1orf56, RP11-87C12.2, RPLP1, LSM6, CATIP, RP11-6J24.3, SUSD3, RPS14, RPS19, RP11-3K24.1, RPS12P18, RPL36A-HNRNPH2, AL928654.7, RP11-368M16.6, RP11-325P15.2, RP11-22C11.1,
SMDT1, XCL1, SIM1, PPEF1, DDTL, OR2AM1P, HMGB1P29, PTRHD1, RPL17-C18orf32, EXOC3L4, RP1-196A12.1, B3GAT2, XDH, CKLF, MCMDC2, KCNJ3, SYT2, LSM5, RPS15A, COMMD6, RPS6KA6, PRRG3, XCL2, OPHN1, NOL4L,
METTL15, SMIM26, MZT2A, GATC, MRPS33, RPS23, RP11-478C6.1, SPTA1, LTB, RPL13, TMSB4X, RP11-12A20.7, NDUFA7, DNAJC15, SELENOH, RPL32, FAM110D, RP11-356O24.1, MXD3, LPO, RPL12P6, CHURC1-FNTB, SNRPE, ENY2, COX17,
LSM8, DGKA, TNNI1, CALML3, PCLAF, KRT10, PRICKLE4, RBX1, RP11-1109M24.13, HLA-DPB1, LRRC75A, RP11-331G2.6, FABP6, MRPS21, RSBN1L, FMC1, TOMM7, PIGP, IFT25, RPL35A, CTC-260F20.3, RPL21P75, RPS26, C1orf35, HINT1,
SNX22, SNAP29, NBDY, EEF1DP3, PPP1R1C, RP11-424I3.1, UQCRHL, RPS27A, FLT1, AC073264.6, RP11-307I2.1, PAQR7, ZCRB1, NDUFB4, TMA7, S100A3, COX7A2L, SPATA2P1, GTF2H5, TBCA, CENPW, SYTL2, RPL41, DNAJC19, DRC5,
RPS23P3, RPL22L1, SNHG32, SMCO4, TIMM10, RPS7P15, GOLGA6L1, PFDN4, DMAC1, HYPK, DDX46, RWDD1, KGD4, GNGT2, LSM3, CISD1, ZNF302, RP11-790J24.2, RPL12P17, NDUFA2, SMIM19, PLEKHA3, TPRKB, MRPL57, SNX3,
RPL17P50, CDC50B, PRR13P5, SERF1A, CHCHD5, RANBP1, EBPL, GBA3, ORC6, SNRNP25, HIGD2A, RPL26L1, ATP5MG, C18orf32, FGF23, ATP5MJ, MAS1, LRTOMT, MRPL53, RP11-5A11.1, NKAP, KRT223P, SPRR2E, TMEM223, SYNC,
TMEM258, SPCS1, RP11-153I24.5, RP11-467J12.4, KCNK10, ETFRF1, RPL12, AQP7P3, KIN, MRPL55, DDT, TRPV6, RAB4A, LYRM4, RPL19P11, MPLKIP, TMEM256, LST1, LCMT2, CYP4A11, CNNM2, LAGE3, RPS13, RNASEK-C17orf49, TIAM2,
SF3B6, CAMLG, SNRPF, MRPL51, MICOS10, SPINK13, NDUFB5, AGBL5, SSX5, BOLA3, UPK3A, HOXA7, RPL35AP, TRMT112, KCNJ15, RPL15, SNRPG, COXFA4, RP11-1109M24.14, IFT20, MBL1P, RPL34, SS18L2, ATP5PF, GMFB,
SRP19, PIN4, LSM7, NDUFS4, DUT, H2AC18, CDH26, SERPINF2, RPA3, RPS9, RTRAF, RSL24D1, BRK1, SVBP, UCHL3, LRAT, TMEM134, LSMEM2, VN1R93P, CTD-2021K4.1, RPL21P131, ALKBH7, RP11-496D1.2, SUMO2, CMC1,
ZNG1B, PAK6, RPL3P4, RPL13P, POLR2F, MUC15, C19orf53, RD3, ZNG1E, C1orf54, CYLC2, SMIM20, RORC, HMSD, BTF3, NDUFA12, RP11-436H11.1, BLOC1S1, P2RX5-TAX1BP3, PYCARD, C12orf57, IGLC3, TOB1, RP13-650G11.1, A1BG

Transcription factor: CDX1 (caudal type homeobox 1)
